GO term: mitochondrial fission
Species: Caenorhabditis elegans
Database: Gene Ontology annotations
Description: The division of a mitochondrion within a cell to form two or more separate mitochondrial compartments.
Identifier: GO:0000266
Synonyms: mitochondrial division
Parent terms: is a mitochondrion organization; is a organelle fission
Child terms with annotated genes: mitochondrial membrane fission (1)
Aspect: biological process
Evidence codes: IBA biological aspect of ancestor; IEA electronic annotation; IGI genetic interaction; IMP mutant phenotype

Genes annotated directly (8):
- drp-1 (Dynamin-1-like protein drp-1): involved in, IMP PMID:10619028; IGI with ced-9 PMID:18827010; IMP (occurs in body wall muscle cell; happens during WBls:0000041) PMID:18827010; IMP PMID:19327994; 1 more
- F11C1.7 (Mitochondrial fission factor): involved in, IEA
- fis-1 (FIS1-related protein fis-1): involved in, IEA; IBA
- fis-2 (FIS1-related protein fis-2): involved in, IEA; IBA
- mff-1 (Mitochondrial fission factor): involved in, IEA
- mff-2 (Mitochondrial fission factor): involved in, IEA
- mtp-18 (Mitochondrial fission process protein 1): involved in, IBA
- slc-25A46 (Solute carrier family 25 member 46): involved in, IBA
